# PMC6853299-pbio.3000476.s011.xlsx-Fig 4A-HVC 612 Gene Expression Ratio In ZF And OF CREBZF

Organism: Homo sapiens
Source: Enrichr library Rummagene transcription factors
Set type: gene sets mined from supplementary tables of open-access papers
Resource: https://rummagene.com/

Genes (471):
POLK, DENND5B, SPTAN1, TMEM183BP, ZFAND6, SPECC1L, ELP4, NADK2, SKI, PPP1R2, NDUFAF2, DCLRE1A, SFT2D2, ADAM23, WDR12, AFAP1, PCGF3, ZMAT5, ABCF2-H2BK1, ATP5MC3, CA7, CENPP, TBCE, GRIA2, MRPS6,
UHRF2, ARL4C, DHCR24, ABHD17B, SLC13A3, ING5, ILRUN, DBNDD2, TSEN15, FAP, UBAP2, RAPGEF5, GGACT, LCLAT1, CUTC, ABLIM1, UBLCP1, GTPBP10, MICU1, RASGEF1B, PRELID3B, BCKDHB, BARX2, SNX13, CMTM3,
PRDX1, KYAT1, ASS1, WDR7, CACTIN, RNPS1, ST8SIA5, BTF3, CHFR, MAP1LC3A, CRHBP, ECPAS, UTS2B, ST8SIA6, VPS26A, TMEM183A, SUDS3, ACBD7, ABCF2, VDAC1, KCNC2, GNPDA1, MAPKAP1, KCNK9, ATP2B1,
USE1, TGFBR2, HNRNPDL, PPP3R1, HMOX1, PAQR9, IRS2, UBE4B, HIBCH, WDR73, EPDR1, FGFR2, CTNNA2, MMS19, CD82, RPS27L, TRAK1, CPOX, CACNA1E, LY86, NSRP1, VPS41, YPEL2, GPHN, POLE4,
TMEM267, EIF4E, NAXE, PCYT1A, E4F1, CNP, KAT2B, UBE2G1, KIF1B, SSBP3, VPS39, PANX2, GNAQ, C2CD5, TPM3, ZNF385B, PHYHIPL, MON2, MALSU1, FAAH, SNRPA1, SESTD1, FGF14, CDADC1, HNRNPK,
MAN2A2, WDR70, UBR2, SUCLA2, SLITRK4, TSPAN3, CMC2, PPP1R2B, E2F6, CDC123, OGFRL1, ADAM9, NINJ2, SLC25A16, GRSF1, PTPRN, IGFBP7, RNF10, SARM1, CLPTM1L, USP35, POFUT1, CHD9, HMGN3, PTPDC1,
TEX2, SEMA5A, PPP2R3B, WDR17, NLK, ATF1, PALLD, PSMC3, DOP1B, ICMT, KDM1B, DUSP7, TMEM234, VTI1A, PIP4P2, IQSEC3, ATP6V1E1, FAM20B, LRFN5, MED14, STARD4, ASNS, GPR37L1, SNX30, B4GALT6,
PPP1R2P1, FAM234B, VDAC2, NAV3, TXN, CTTNBP2NL, TIMM17A, JCAD, NKAIN4, DIABLO, ACSL4, MAPK6, RAI14, UTP15, SMC5, MAP2K5, RABL3, NAV1, SLX9, PFN2, CDC42BPA, ABCB10, EIF6, SLC32A1, MYH10,
EIF4H, RNF214, TMEM67, GNS, FGD3, DBX2, ITGB5, ARHGAP17, IQSEC1, CDH9, PTPN12, CFAP410, SMPDL3A, VLDLR, IFIH1, NAPG, MERTK, CFAP97, PCDH17, PPME1, ATP6AP1, SLC25A24, BBS12, SCAMP5, AZIN1,
PLPBP, PSMD8, CADPS2, NCEH1, ERGIC3, TRERF1, FDX1, DPP6, CDK5RAP1, TDRP, RAD51AP1, MRPS33, ARHGEF3, COA7, SMG7, GRIA4, CYP46A1, SERGEF, FAM168B, RIPOR2, ARHGDIA, GAS6, GMDS, GNG10, UMAD1,
PMM2, NCOA4, SCG3, TNK2, RABL6, LMBR1, CCDC28A, VPS35L, CCT4, RPP38, CDKN1B, CRIPT, PLA2G3, THBS4, DOCK9, FAM13A, PLXDC2, TBL1XR1, SLITRK5, MTRR, ST8SIA4, BRS3, HPRT1, LACC1, H1-0,
MACIR, SGMS1, NDUFA6, ULK1, NTRK2, THOC7, BOK, OSTC, AFG3L2, CUL2, KLHDC3, MKRN2, PRKAR2B, USP34, RGS7BP, KLHL22, PDE4B, CCDC92, MED6, FNIP2, STK11IP, DPYSL2, PPP2R2D, CASP8, CCNI,
MRPS18A, COL4A1, SLC9D1, UBE2H, ATP6V0A2, PPFIBP1, SLC4A10, COG5, CPPED1, SFI1, RALGAPA1, VAMP1, SLC9A6, GOLGA7, SMPD4, SF3B6, NR2F1, EPB41L3, CCDC134, ARL8B, PPP1R12B, IL18, PGD, SNRNP40, TRAPPC13,
PIK3R1, RAB3GAP2, FGF12, ENKUR, NECAP1, PFKP, IGFBP2, RCN2, GABBR2, OBI1, THY1, HACL1, RPL36, CENATAC, LMNB2, NIM1K, KCTD5, YRDC, RTCB, ANO10, YPEL1, MFSD8, TCP11L1, NUDCD1, TCEA2,
MTMR7, MCTS1, ENTPD6, CDKL2, SELENOP, USP46, CDKAL1, MFN1, ASH1L, HDAC4, UGDH, ADSL, LARP7, BCL2L1, SLC60A2, ATP6V1H, GNG4, NAIF1, TTC8, LEPROTL1, REEP3, TP53INP1, CDA, NOL11, SH3GLB1,
PTPRN2, TMEM222, CELF2, ANKRD46, MAT2B, CAP2, ALDH1A2, KIAA1143, MYRIP, SBDS, ATP8A1, ATP6V0D1, GPBP1, DTNBP1, LRRC1, KBTBD11, IDH1, CDC42, TXNDC12, PEX26, SCAMP1, CCNDBP1, PLPP1, GABARAPL2, EFCAB10,
FABP7, GPAT4, CAAP1, CTSD, RPS6, MOCS2, COPS4, LUC7L3, SDHAF3, TECPR1, FKBP5, RAP1A, ATF6, DPAGT1, BPNT2, CDH10, BCCIP, PSMA4, NPDC1, PDK1, DGAT2, CABP1, HNRNPA2B1, UCHL5, PLD1,
SUSD6, MAPK8IP3, DDX41, PTPA, VPS54, MSRA, LIPA, RANBP3, STX8, ALDH7A1, DLGAP4, ADCY8, PIGF, EAPP, AIG1, SV2C, SYBU, TRARG1, UQCRC2, ACOT7, KIFAP3, TOLLIP, LRRC4C, ALKBH1, TIMMDC1,
FAIM2, AHSA1, RIMKLB, TNKS2, MTPN, KICS2, PRKAA1, CDC42SE2, MRPL35, PAFAH1B1, TMEM35B, CHRNB2, SEC11C, RCAN2, EXOSC2, TGFBR1, RWDD1, RNF223, SLAMF1, ZBTB18, MED10

Study: PMC6853299
